Organism: Homo sapiens
Source: Orphanet rare diseases and associated genes

Associated genes (1):
- SUFU (SUFU negative regulator of hedgehog signaling): major susceptibility factor, PMID:21188540 PMID:22508808 PMID:12068298

Disease: Medulloblastoma with extensive nodularity
Medulloblastoma with extensive nodularity (MBEN) is a histological variant of medulloblastoma, an embryonic malignancy, most often located in the inferior medullary velum and then growing into the fourth ventricle, and presenting in infants and young children with symptoms of increased intracranial pressure such as headache, listlessness, vomiting, diplopia and papilledema. It is often associated with Gorlin syndrome and has a relatively good prognosis.
Identifier: ORPHA:251858
Parent terms: is a Medulloblastoma
